hsa-miR-4744
Homo sapiens, Harmonizome dataset TargetScan Predicted Conserved microRNA Targets

Link: http://www.targetscan.org/cgi-bin/targetscan/vert_70/targetscan.cgi?mirg=hsa-miR-4744
Set type: microRNA
Association: target gene-microRNA associations predicted using conserved miRNA seed sequences
Measurement: association by computational motif search

Genes (367):
SDC2, ZSCAN23, TARDBP, UBIAD1, GLIPR1L2, PSIP1, DHX15, TIGD6, PHEX, GTF3C3, DCTN5, PPP2R5C, DUSP11, CLRN1, SEC23B, TMBIM6, PPP3R1, ITGB3, PHRF1, ACTR3, LAMTOR3, ALKAL2, CDC73, CTNND1, PTBP2,
LAMP2, CFAP251, RBFOX1, MEIOC, CXCL12, RABEP1, LAMA4, FGD6, RUNX1T1, UBE2B, SLC16A1, DISC1, LMO7, PAX6, EFEMP1, FBN2, PLXNA4, FIGN, IGF1, AZIN1, ARL5B, FAM220A, CCDC141, VCPIP1, TLX3,
BBS10, SNRPD3, PDX1, BCL6B, APH1B, DDHD2, TEAD1, CLTA, TMOD1, PID1, SEPHS1, FZD10, CTDSPL2, KPNA6, TMED5, ADNP, BSDC1, CPNE8, CCDC14, ZNF710, ZSCAN29, HABP2, SORT1, UBAP2L, HMGB1,
MON2, MYRIP, CCN4, KNDC1, HNRNPU, MTF2, GRIA3, ZZZ3, RSRC2, SALL1, STK38L, PATZ1, NRG2, PIP4K2C, FBRSL1, INPP5F, NFIB, DNAJB7, GNG2, RNF38, MAP3K2, KL, RBFOX2, PJA2, CGNL1,
HMBS, FOXP2, BMPR2, BBX, PHF6, SPATS2L, CTNND2, SSX2IP, SENP6, SCRN3, C1GALT1, ZBTB18, CXXC5, RYR3, CDIN1, CA13, CPSF6, SLC33A1, TOB2, AHCYL1, EIF4A2, PNISR, CUL3, TRIP12, ICOS,
RAB3IP, BMP3, TMEM135, DTD2, IGDCC4, RYBP, LRIG1, GPR85, PPM1H, PKD2, ELAVL1, NABP2, SHPRH, FGFR3, ARL6IP5, MAFB, CADM1, SYNM, KCNJ6, CLCN5, KCNQ5, ZNF655, PHF2, MCPH1, ZNF668,
GRSF1, FUT8, CDH8, ATG14, DNAJB9, PDE3B, DBR1, SOX9, RCAN2, PRSS53, CGN, COL6A6, MTPN, TMEM123, PSD3, NDUFC2, KLHL32, JPH4, FYTTD1, RETREG1, TSHZ3, CCNG2, NDRG3, GNAI3, SLC16A9,
IFT81, ZNF648, TMEM39A, SLC25A27, ALCAM, RAB39B, CENPV, DIP2C, SMIM13, SLC24A1, TAL1, GABRR1, SYT1, DCAF8, BTG3, ZKSCAN8, GLYAT, RGMB, SAMTOR, GTF2E1, OXSR1, CACNA1I, SYT6, USP32, TNIP3,
USP34, GPBP1, SMARCAD1, CEP70, HNRNPA2B1, ATAD2B, UBE2H, ENTREP1, ACTR2, NIPBL, ZFAND3, MED26, AP3B1, APPL1, RCHY1, KIF23, PLLP, ZNF148, LYPD6, LIN54, VAT1L, USP6, MAP1A, PCDH19, ERBB4,
ADCY5, SOS1, NREP, ADRA1D, PPP3CA, UBE2QL1, WDR1, USP14, SLC8A3, MAPK1IP1L, RBM18, REPS2, PTEN, DDX3X, KLHDC8B, STAC, HIPK2, RAP2A, KDSR, PCDH11Y, JMY, PDE2A, MSL2, CDC20B, DNAJC16,
C3orf38, XRN1, RASAL2, COX7A2L, CELF3, INPP4A, RORA, FGF12, PPP2CA, CPLX1, ADNP2, SNX1, CARF, CPEB3, GABPA, ARHGAP29, IRF4, RBM24, ADAT2, EIF4H, SRSF6, CELF4, ATP9A, ANP32A, FURIN,
TNS1, BAIAP2, COPS2, PRKN, TCF7L2, LINC02898, KCMF1, SLC24A2, BCL11B, ZBTB4, URB1, CAMTA1, CYB5B, SNX18, SHE, GPC6, C9orf40, LCOR, QKI, ATP2B4, PURB, YAF2, KCNJ12, GRAMD1A, SYNPO,
MTMR3, NFATC2IP, ITGA10, NOL4L, SAMD12, ZIC4, RBMS1, ZC3H12B, ACVR2B, ARMH3, C6orf89, ANKRD50, SFMBT2, SERTAD2, UBXN7, DNAJC5, SLC9A6, SYNPO2, MEX3A, CDK6, CADM2, MYLK4, SP6, SOX6, METTL8,
NR5A2, TET3, SLC4A7, PHC3, STK17B, MDM4, TBC1D12, ZNF704, XYLT1, NEXMIF, SH3BGRL2, RC3H1, C3orf70, MACC1, PTPN14, SIKE1, FOXJ3, CUX1, PRND, BCL2, PPM1A, TMEM185B, ANK3, ATF7, LARP4,
NUDT4, ALG9, ZNF697, NIBAN1, NPR3, VAPA, PDK3, CPEB2, AMOT, TACC1, KCNJ10, EXOC5, RCOR1, TTPAL, OSTM1, PPARA, ENTPD1
